Gene list: Mouse 155 L2 IT ProS
Species: Mus musculus
Database: Enrichr library Allen Brain Atlas 10x scRNA 2021
Set type: marker genes of a cell type
Resource: https://portal.brain-map.org/

Up-regulated or higher (8):
Ascc1, Cdon, Cntnap5b, Mamld1, Sox11, Syn3, Tmem158, Tmem255a

Down-regulated or lower (13):
Bex3 Dnm3 Dscam Etl4 Kcnh7 Lrp1b Lrrtm3 Nol4 Nrsn1 Peg3 Rph3a Rtl8a Thrb
